Organism: Homo sapiens
Source: Harmonizome dataset HuBMAP ASCT+B Annotations
Set type: cell type
Association: gene-cell type associations from curated genetic association studies
Measurement: association by various assays and literature curation

Genes (10):
MYH11, NOTCH3, DCN, HEY2, ACTA2, NTRK3, DES, ITGA7, COL1A2, MFAP4

Gene list: Bronchial vein_CT1_blood vessel smooth muscle cell
Link: http://purl.obolibrary.org/obo/CL_0019018
